spermatogenic failure 51
Rattus norvegicus, Rat Genome Database disease ontology annotations

A spermatogenic failure characterized by severe asthenoteratozoospermia with multiple morphologic abnormalities of the flagella resulting in reduced to absent motility that has material basis in homozygous or compound heterozygous mutation in the CFAP91 gene on chromosome 3q13.33.

Identifier: DOID:0112273
Synonyms: CFAP91-related condition; SPGF51
Parent terms: is a autosomal recessive disease; is a spermatogenic failure
Evidence codes: ISO sequence orthology

Genes annotated directly (1):
- Cfap91 (cilia and flagella associated protein 91): ISO from OMIM; ISO from ClinVar PMID:25741868
